Organism: Danio rerio
Source: Gene Ontology annotations
Aspect: molecular function
Evidence codes: IBA biological aspect of ancestor; IEA electronic annotation; ISS sequence or structural similarity

Genes annotated directly (3):
- tut1 (terminal uridylyl transferase 1, U6 snRNA-specific): enables, IEA; ISS; IBA
- tut7 (terminal uridylyl transferase 7): enables, IEA
- tut4 (terminal uridylyl transferase 4): enables, IEA; IBA

GO term: RNA uridylyltransferase activity
Catalysis of the reaction: UTP + RNA(n) = diphosphate + RNA(n+1).
Identifier: GO:0050265
Synonyms: poly(U) polymerase activity; polynucleotide uridylyltransferase activity; UTP:RNA uridylyltransferase activity
Parent terms: is a uridylyltransferase activity; is a catalytic activity, acting on RNA
